Organism: Homo sapiens
Source: DisGeNET, curated associations
Class: Disease or Syndrome

Associated genes (5):
- COPA (coat protein complex I subunit alpha): score 0.31; CTD; 1 papers
- HP (haptoglobin): score 0.31; CTD; 1 papers
- ZFP36 (ZFP36 zinc finger CCCH-type): score 0.31; CTD; 1 papers
- CD69 (CD69 molecule): score 0.30; CTD; 1 papers
- COL2A1 (collagen type II alpha 1 chain): score 0.30; CTD; 3 papers

Disease: Polyarthritis
UMLS: C0162323
